Organism: Homo sapiens
Source: Harmonizome dataset HMDB Metabolites of Enzymes
Set type: metabolite
Association: protein-metabolite associations by manual literature curation
Measurement: association by literature curation

Genes (34):
- P4HB (prolyl 4-hydroxylase subunit beta)
- PNLIP (pancreatic lipase)
- PNPLA4 (patatin like domain 4, phospholipase and triacylglycerol lipase)
- APOA4 (apolipoprotein A4)
- MTTP (microsomal triglyceride transfer protein)
- CETP (cholesteryl ester transfer protein)
- APOE (apolipoprotein E)
- MOGAT1 (monoacylglycerol O-acyltransferase 1)
- LPL (lipoprotein lipase)
- CEL (carboxyl ester lipase)
- MGLL (monoglyceride lipase)
- CPT2 (carnitine palmitoyltransferase 2)
- CPT1B (carnitine palmitoyltransferase 1B)
- PNLIPRP2 (pancreatic lipase related protein 2 (gene/pseudogene))
- LIPG (lipase G, endothelial type)
- LIPF (lipase F, gastric type)
- APOC3 (apolipoprotein C3)
- PNPLA3 (patatin like domain 3, 1-acylglycerol-3-phosphate O-acyltransferase)
- MOGAT3 (monoacylglycerol O-acyltransferase 3)
- LIPC (lipase C, hepatic type)
- CES1 (carboxylesterase 1)
- CD36 (CD36 molecule (CD36 blood group))
- CPT1A (carnitine palmitoyltransferase 1A)
- DGAT2 (diacylglycerol O-acyltransferase 2)
- PLB1 (phospholipase B1)
- SLC27A1 (solute carrier family 27 member 1)
- PNLIPRP1 (pancreatic lipase related protein 1)
- APOB (apolipoprotein B)
- LIPA (lipase A, lysosomal acid type)
- LIPE (lipase E, hormone sensitive type)
- DGAT1 (diacylglycerol O-acyltransferase 1)
- MOGAT2 (monoacylglycerol O-acyltransferase 2)
- APOA1 (apolipoprotein A1)
- APOA5 (apolipoprotein A5)

Set: TG(14:0/20:3n6/20:4(5Z,8Z,11Z,14Z))
Link: http://www.hmdb.ca/metabolites/HMDB42620
